# reproductive structure development

Organism: Drosophila melanogaster
Source: Gene Ontology annotations
Aspect: biological process
Evidence codes: IEA electronic annotation; IMP mutant phenotype

The reproductive developmental process whose specific outcome is the progression of somatic structures that will be used in the process of creating new individuals from one or more parents, from their formation to the mature structures.

Genes annotated directly (3):
- dve (defective proventriculus): involved in, IMP PMID:22427829
- N (Notch): involved in, IEA
- sli (slit): involved in, IEA

Further genes annotated to more specific terms (77):
- ct (cut)
- lola (longitudinals lacking)
- scaf (scarface)
- salm (spalt major)
- Dll (Distal-less)
- Rab5 (Rab5)
- Srrm1 (Serine-arginine repetitive matrix 1)
- Myo31DF (Myosin 31DF)
- mys (myospheroid)
- Invadolysin (invadolysin)
- raw (raw)
- LanB1 (LanB1)
- ftz (fushi tarazu)
- aop (anterior open)
- abd-A (abdominal A)
- hh (hedgehog)
- Dr (Drop)
- puc (puckered)
- fz2 (frizzled 2)
- en (engrailed)
- pim (pimples)
- robo1 (roundabout 1)
- foi (fear-of-intimacy)
- Uvrag (UV-resistance associated gene)
- Myo61F (Myosin 61F)
- salr (spalt-related)
- tnc (tenectin)
- eya (eyes absent)
- Vps25 (Vacuolar protein sorting 25)
- Egfr (Epidermal growth factor receptor)
- Abd-B (Abdominal B)
- bsk (basket)
- ix (intersex)
- otk (off-track)
- tsr (twinstar)
- ken (ken and barbie)
- mid (midline)
- Hrb87F (Heterogeneous nuclear ribonucleoprotein at 87F)
- br (broad)
- nclb (no child left behind)
- hyd (hyperplastic discs)
- InR (Insulin-like receptor)
- shg (shotgun)
- tj (traffic jam)
- PI31 (Proteasome inhibitor 31 kDa)
- tin (tinman)
- wb (wing blister)
- SmB (Small ribonucleoprotein particle protein SmB)
- PDZ-GEF (PDZ domain-containing guanine nucleotide exchange factor)
- bab2 (bric a brac 2)
- Pvr (PDGF- and VEGF-receptor related)
- rpr (reaper)
- Wnt4 (Wnt oncogene analog 4)
- Hmgcr (HMG Coenzyme A reductase)
- slpr (slipper)
- ena (enabled)
- TfAP-2 (Transcription factor AP-2)
- robo2 (roundabout 2)
- Lam (Lamin)
- Six4 (Six4)
- Sox100B (Sox100B)
- ptc (patched)
- Btk (Bruton tyrosine kinase)
- inaC (inactivation no afterpotential C)
- mTor (mechanistic Target of rapamycin)
- thr (three rows)
- dsh (dishevelled)
- scw (screw)
- hep (hemipterous)
- Nup107 (Nucleoporin 107kD)
- rib (ribbon)
- htl (heartless)
- lz (lozenge)
- dsx (doublesex)
- Fas2 (Fasciclin 2)
- otk2 (off-track2)
- robo3 (roundabout 3)

Identifier: GO:0048608
Parent terms: is a developmental process involved in reproduction; is a anatomical structure development; part of reproductive system development
Child terms with annotated genes: gonad development (50); genitalia development (33)
